microRNA set: ACUCCAG
Species: Homo sapiens
Database: miEAA, miRBase Seed family mature

microRNAs (1):
hsa-miR-508-5p
